Klf4
Rattus norvegicus, miEAA, miRTarBase mature

microRNAs (3):
rno-miR-135a-5p, rno-miR-146a-5p, rno-miR-146b-5p
